Hormone measurement
Homo sapiens, Enrichr library DisGeNET

Set type: genes associated with a disease
Resource: https://www.disgenet.org

Genes (25):
- ANO2 (anoctamin 2)
- ARPC1A (actin related protein 2/3 complex subunit 1A)
- ATP5MF (ATP synthase membrane subunit f)
- ATP5MF-PTCD1 (ATP5MF-PTCD1 readthrough)
- CPSF4 (cleavage and polyadenylation specific factor 4)
- CRX (cone-rod homeobox)
- CYP2C8 (cytochrome P450 family 2 subfamily C member 8)
- CYP3A5 (cytochrome P450 family 3 subfamily A member 5)
- FBXL7 (F-box and leucine rich repeat protein 7)
- MCM7 (minichromosome maintenance complex component 7)
- MVB12B (multivesicular body subunit 12B)
- PTCD1 (pentatricopeptide repeat domain 1)
- PVRIG (PVR related immunoglobulin domain containing)
- SRP14-DT (SRP14 divergent transcript)
- STAG3L5P-PVRIG2P-PILRB (STAG3L5P-PVRIG2P-PILRB readthrough)
- SULT2A1 (sulfotransferase family 2A member 1)
- TMEM225B (transmembrane protein 225B)
- TP53 (tumor protein p53)
- TRIM4 (tripartite motif containing 4)
- ZBED8L (ZBED8 like)
- ZCWPW1 (zinc finger CW-type and PWWP domain containing 1)
- ZKSCAN5 (zinc finger with KRAB and SCAN domains 5)
- ZNF446 (zinc finger protein 446)
- ZNF655 (zinc finger protein 655)
- ZNF789 (zinc finger protein 789)
